Organism: Homo sapiens
Source: Harmonizome dataset GeneSigDB Published Gene Signatures
Set type: PubMedID
Association: gene-PubMedID associations by PubMedID of publication reporting gene signature
Measurement: association by data aggregation

Genes (75):
ABAT, ABCD3, ABHD11, ACADSB, ACTG2, ALDH3B2, ANXA9, AREG, ASNS, ATP6V0A4, AUTS2, CADPS2, CEBPD, CELSR1, CELSR2, CLDN3, DEFB1, DNAJC12, DSC3, DST, DTNA, ELAPOR1, EPN3, ERBB3, ERBB4,
FAM234B, FGFR3, GALNT7, GDF15, GPR87, GRB14, HOOK1, IER5, IL20RA, ISOC1, KIAA0040, KRT14, LAMA3, LRBA, MAGED2, MAST4, MDK, MLPH, MMP10, MRPS30, MYB, MYO6, OPN3, PDCD4, PDZK1IP1,
PERP, PEX7, PLK2, PRKAR2B, PROM1, PTPRF, RAB11FIP1, RAPGEF5, SCNN1A, SERPINA1, SHANK2, SLC19A2, SLC1A4, SLC27A2, SORT1, STC2, TBC1D8, TBX3, TJP3, TM4SF1, TMED5, VAV3, WFS1, XBP1, ZDHHC11

Gene set: 16707453-SuppTable3
Study: PMID:16707453
Link: http://genesigdb.org/genesigdb/signaturedetail.jsp?signatureId=16707453-SuppTable3
